Organism: Homo sapiens
Source: Probes & Drugs

Targets (9):
- BLM (BLM RecQ like helicase): biochemical pActivity 8.6
- CHRM1 (cholinergic receptor muscarinic 1): agonist; biochemical pActivity 7.64; cellular pActivity 8.1
- CHRM2 (cholinergic receptor muscarinic 2): agonist; biochemical pActivity 5.47; cellular pActivity 7.23
- CHRM3 (cholinergic receptor muscarinic 3): agonist; biochemical pActivity 6.92; cellular pActivity 6.92; drug target
- CHRM4 (cholinergic receptor muscarinic 4): agonist; biochemical pActivity 5.8; cellular pActivity 5.8
- CHRM5 (cholinergic receptor muscarinic 5): agonist
- GALR3 (galanin receptor 3): cellular pActivity 5.13
- MAPT (microtubule associated protein tau): biochemical pActivity 5.3
- TBXA2R (thromboxane A2 receptor): cellular pActivity 6.08

Compound: METHACHOLINE
